# decreased pigmentation in the eye

Organism: Xenopus laevis
Source: Xenbase phenotype annotations

Decreased or loss of pigmentation of eye.

Genes whose perturbation gives this phenotype (11):
- bmpr1a.L (bone morphogenetic protein receptor type 1A L homeolog): morpholino injection PMID:26780949
- bmpr1a.S (bone morphogenetic protein receptor type 1A S homeolog): morpholino injection PMID:26780949
- bmpr1b.L (bone morphogenetic protein receptor type 1B L homeolog): morpholino injection PMID:26780949
- bmpr1b.S (bone morphogenetic protein receptor type 1B S homeolog): morpholino injection PMID:26780949
- rbm38.L (RNA binding motif protein 38 L homeolog): mRNA injection PMID:22261149
- rbm38.S (RNA binding motif protein 38 S homeolog): mRNA injection PMID:22261149
- tbc1d32.L (TBC1 domain family member 32 L homeolog): morpholino injection PMID:37768732
- tyr.L (tyrosinase L homeolog): CRISPR PMID:25897376
- tyr.S (tyrosinase S homeolog): CRISPR PMID:25897376
- xbp1.L (X-box binding protein 1 L homeolog): morpholino injection PMID:33098302
- xbp1.S (X-box binding protein 1 S homeolog): morpholino injection PMID:33098302

Identifier: XPO:0141343
Synonyms: eye hypopigmentation; loss of pigment in the eye
